Organism: Homo sapiens
Source: miEAA, miRTarBase mature

microRNAs (45):
- hsa-miR-106a-5p
- hsa-miR-106b-5p
- hsa-miR-1260b
- hsa-miR-1295b-3p
- hsa-miR-150-5p
- hsa-miR-17-5p
- hsa-miR-186-3p
- hsa-miR-20a-5p
- hsa-miR-20b-5p
- hsa-miR-302a-3p
- hsa-miR-302b-3p
- hsa-miR-302c-3p
- hsa-miR-302d-3p
- hsa-miR-302e
- hsa-miR-3674
- hsa-miR-372-3p
- hsa-miR-373-3p
- hsa-miR-4482-3p
- hsa-miR-4731-5p
- hsa-miR-4732-5p
- hsa-miR-5089-5p
- hsa-miR-512-3p
- hsa-miR-519d-3p
- hsa-miR-520a-3p
- hsa-miR-520b-3p
- hsa-miR-520c-3p
- hsa-miR-520d-3p
- hsa-miR-520e-3p
- hsa-miR-520g-3p
- hsa-miR-520h
- hsa-miR-526b-3p
- hsa-miR-556-5p
- hsa-miR-5589-5p
- hsa-miR-610
- hsa-miR-619-5p
- hsa-miR-627-3p
- hsa-miR-6506-5p
- hsa-miR-6747-3p
- hsa-miR-6752-3p
- hsa-miR-6778-3p
- hsa-miR-6832-5p
- hsa-miR-6844
- hsa-miR-7159-3p
- hsa-miR-93-5p
- hsa-miR-98-5p

microRNA set: PDHB
